Organism: Homo sapiens
Source: ENCODE eCLIP, as collected in the RBP Gene Set Collection v1.0
Content: genes whose RNA carries reproducible eCLIP peaks of the protein in the named cell line

Bound RNAs (1346):
CPEB1, KCNK1, GSK3B, PRMT5, KLHDC10, MZF1, RYBP, TIMM10B, PSMD14, C2orf42, SEL1L3, METTL9, NACA, BRF1, TMEM135, CRCP, JAK2, ARID4B, KLC4, SEC63, FBXO11, SLC25A44, OLMALINC, VWDE, ZRANB3,
USP32, TNKS, NUSAP1, MIR223HG, ZFAND3, SAYSD1, ITGB1, TMEM161B, RNF11, CCT6A3P, FBXL4, MED15, GLOD4, PDP2, CEP43, CEP85L, DNAJC7, PDK1, DNAJB4, GANAB, SCMH1, LINC02456, SRP54, MIR3667HG, RNF213,
ZNF282, PEAK1, VCF1, LMBR1, CYRIB, RPN2, ARL15, CHEK1, IL23R, KLC1, YTHDC2, DNM1L, ZNF326, ABCA11P, DYRK1A, PTK2B, PPP3R1, ROR2, BMP2K, MIIP, SOS2, KCNJ6, ADORA2B, R3HDM1, GSR,
ECT2, RAB7A, PARP12, MAN2A1, ATP6V0C, POM121C, SLC7A11, KANSL1, KCTD10, SS18, SLC39A8, AFG2A, TCERG1, RAB4A-AS1, RNF217, MPHOSPH9, RUFY3, NAP1L4, POLE, SEPTIN8, RAPGEF6, GALNT2, SEC24D, STIM1, P4HA1,
RSRC1, GATAD2A, SPCS3, BAZ2B, CNOT2, CRY1, NADK2, RAB4A, PDE8A, CAPZA1, UCP2, SIAH1, ATP11B, ZC3H11A, PBK, OSBPL6, CCDC26, GTPBP4, UQCC1, WDR20, ACTR3, ZNF100, SPPL2A, RASSF10-DT, CDC40,
RBBP6, TMEM245, DOT1L, GRWD1, GABRE, ELOVL5, ARFGEF1, SFMBT2, MAN1A1, NBEAL1, ATP7B, LRRC41, CA8, CDK17, NDUFA10, RC3H1, SACK1D, CCDC18-AS1, VPS13B, SRPK2, VBP1, XKR3, ST8SIA6, FLOT2, TSC1,
URI1, OSGIN2, UBAC2, HMBOX1, OR10D3, ELP3, MRPL19, MS4A3, ASXL1, OGT, CARINH, COPB2, PPP2R1B, HEBP2, SETD1A, SLC1A5, PAPSS1, DBF4, NIPBL, MAPK1, HIVEP1, SNX29, UBE3C, ZEB2, SRPK1,
PRKCB, UGGT2, ZNF800, TCAF1, ORC3, CENPA, ARF3, ZNF283, SSX2IP, STRBP, PIK3CB, TANGO2, FOXJ3, PRRC2B, ENOSF1, POLE2, LRPPRC, EZH2, APIP, RBM41, METTL4, SREBF2, PUM1, ACSM3, SETD2,
RNF145, EHMT1, USP47, MAGI3, STRN3, RPAP2, MOV10, SORT1, ZMYND8, NSFL1C, RBM34, CCNY, KLK1, TSC22D1, TNXB, UVRAG, ABL1, ANP32A, NSMCE2, PDS5A, UVSSA, LINC01748, ACAD9, UBFD1, MASTL,
MYADM, CCND2, SAMSN1, ZFAS1, ZNF292, BRD4, ARHGAP12, GUSBP18, ST7, ZDHHC7, GNB1, PIK3CA, ATL2, HAT1, PRP4K, TMEM161B-DT, NSL1, NCAPG2, THOC2, PPP2R2A, RSBN1L, UBE2D2, CNOT9, KIF4A, RNF4,
NCOR1, SCLT1, SUSD1, GTSE1, UPF2, GRB10, ZNF107, GALNT5, TPGS2, GMDS-DT, DPY19L1, DROSHA, PPM1A, BET1L, RAD51AP1, DTL, TRIM44, PKP4, BRK1, TSC22D2, NUDCD3, NAP1L1, DNTTIP2, MND1, SEPTIN2,
CRAMP1, PKN2, RBBP4, ENPP3, LINC01418, UBE2Q2P2, TIAL1, OR51I1, CPQ, AP3S1, UBAC1, CCAR1, TCF4, RREB1, INTS6L, RPA1, CAMKMT, PRKAR2B, NR6A1, SMYD5, USP15, LIX1-AS1, STXBP5, LINC01169, ZNF782,
RABL6, CDC73, PPP6R3, NBPF1, MAPK8, BUB1, DSCR4, HCG18, YEATS2, DMXL1, FLJ46284, PAK2, TSC22D4, NUF2, PSMA1, EVL, DCAF7, NPLOC4, FAF1, RBM14-RBM4, MED13L, ERCC1, VCL, STX3, HOXB3,
RNF138, CENPC, TOP3B, REXO5, SLAIN2, MAPKAPK2, ZNF124, KDM1A, REEP5, PRH1, LINC02327, ANXA11, GAB2, PTGES3L-AARSD1, SCAI, OR51B5, IGF2BP2, NEK1, PRKDC, ZNF736, TCF12, NELFA, ZNF275, FRRS1, MAP4K3-DT,
TMEM181, NME4, SNX13, TAS2R14, NF1, SMYD3, TGOLN2, TNFAIP8, EIF3D, NECAP1, NBAS, DNAH14, DLGAP4, PRRC2C, Y_RNA, ZNF267, MED14, SLC25A21, CDC14A, CR1L, NDUFAF6, ZNF746, KIAA0232, ATP13A3, DPH5-DT,
BSDC1, KMT2E, CEP70, COG2, ARV1, PPP2R5A, XPR1, HERC1, NUP35, PSMD11, POLH, NCOR2, KANSL3, CLASRP, PSMD5, PROSER1, KDM5A, ANLN, DHRS2, RFX7, STAT2, XIST, ZNF680, DTYMK, DNAAF5,
TLK1, UBE2F-SCLY, IMMP1L, REV3L, LSM3, ANKRD17, TIA1, CMC2, ADGRB3, C1GALT1, RAB3GAP2, SAMD4B, ZNF780A, ODR4, RIMOC1, SIK3, TOP6BL, CCDC91, SPPL2B, UBA1, CPSF4, UCK2, SNX27, LINC01203, CTNNB1,
EGLN1, FANCI, SYCP2L, PARAIL, RAD23B, MAPK6, MTM1, INSIG2, MAFG, CIT, PDCD6IP, CPAP, NFIC, IRAK1, ZKSCAN5, CCNI, BMPR1A, SRRT, NCOA3, VAPA, AGPAT1, DENND4A, HJURP, ZBED6, MTX2,
DHX9, DCP2, ACSF3, MYB, UBE2H, PHYKPL, DPY30, TRAPPC10, ANTXR2, LCORL, AGFG1, ZYG11A, TAMM41, CSNK1D, MIR497HG, TBC1D15, HCLS1, DIAPH3, GAB3, ZNF140, PTBP2, ATF2, HLTF, NUTM2B-AS1, CMC1,
EPRS1, TGFBR1, NDRG2, ECHDC1, SND1, TBCD, CBLB, HERC2, CAB39, RNF2, RAD51B, IKZF1, YARS1, WDR4, KIFC1, TPT1-AS1, TPM3P9, METTL15, CD200R1L-AS1, MED10, BIRC2, PLEKHF2, BLM, ZNF430, PROS1,
BTBD7, EEF1E1, ST3GAL3, TBC1D22B, ZNF638, MORF4L2, MTF2, ABO, ZNF280B, KDM4C, ZNF189, TM9SF5P, RAD54L, TAL1, RTN4, TPTEP1, PLEKHA5, PSMB1, TYW1B, ZMYM4, RSBN1, FANCL, ZNF121, GAB1, GOLGA4,
FGF13, LINC02476, PPP1R12A, ARF1, KLHDC4, TMEM164, LINC00470, CEP192, PCCB, MYO18B, NLRP1, FANCB, KIAA1958, ANXA5, RBBP5, MIR3686, INTS13, RBM10, N4BP1, CMIP, NFATC3, AP1AR, NEAT1, ANKRD28, RBM28,
UGCG, LRRC8D, ZNF407, TXNRD1, MMS22L, RSKR, TCEA1, SF3B4, SLC25A24P1, EPS15, LNPK, GALK2, LARP4B, TMEM50B, LRRC8B, OLA1, ABL2, SCAF8, UBE4B, SGMS1, CD55, ERBIN, ZNF512, PKN1, DGCR2,
RNF19A, KLHL23, PTH2R, ACIN1, VAPB, CDC42BPA, SQLE, CD2AP, WTAP, CRADD, CDKAL1, PEX14, VRK1, SUCLG1, SIRT7, ARL8B, INMT-MINDY4, ACVR1, EEF1E1-BLOC1S5, ROCK1, CDC45, PIP4K2A, NUBPL, PLCB1, PCMTD1,
PCGF3, MIA3, PPP6R2, MINDY4, BIRC6, RUNX1, IMMP2L, BRWD3, STRIP2, MATR3, DUSP7, HBG2, FOXK2, PPARD, EYA3, XPO6, CHCHD3, STK3, SUPT6H, SERPINB6, PPP5C, KCNQ1OT1, FRG1HP, STX2, LDLR,
USP24, HBE1, CTNND1, EPC2, BUD23, ABCC4, LINC01090, IDH3B, TNRC6A, TNS1, PPA2, CCDC6, LPIN2, UBE2K, LINC00958, SDHAF3, STT3B, LSM14A, PTPN1, DGCR8, MAU2, PIBF1, TFPI, MBOAT2, RCOR3,
COA1, TRPS1, PKIB, CMSS1, TOPBP1, CDCA2, TP53BP2, STARD8, G2E3, AATF, THUMPD3-AS1, TBC1D31, SELENOF, TRMT13, VEZT, PTBP3, RHEB, SSR1, KLK7, WRN, FNDC3B, MRPS5, TNFRSF1B, SLC20A2, PRSS16,
FDFT1, ZNF160, SFT2D2, MANBA, MECP2, MYO18A, JARID2, SMC4, C1RL, EXT2, DLG5, SPRED1, CTBP2, SLC39A11, SAMD5, ARHGEF18, TOP2B, XACT, DNAJC25-GNG10, DAP, PIGG, ADIPOR2, ACBD6, SRP9, CENPK,
MPZL1, TRAPPC11, NCKAP1, ACAP2, HADHB, LYN, ZFYVE27, TMEM138, TMEM38B, GDA, HEPACAM2, LAS1L, PAIP1, THUMPD2, FBH1, CUL1, FXR2, TFB2M, ZNF655, EIF3E, IGLON5, LSM1, SLC12A4, DYNC1H1, LTN1,
AARSD1, VAMP7, DIP2B, SLC2A13, CUL3, LRIG2, ARHGAP19, POLD2, TAF1, PPP2R2D, FERMT3, WNK4, NRDC, PPP2R5C, TPP2, EXOC6, APTX, CDC42SE1, AGO1, CPSF6, ATP5F1C, CNOT3, SUV39H2, ACSL3, PTPN4,
ATF6, RBFOX2, DCTN4, LPGAT1, ABHD5, ZMYM2, TBPL1, CNOT6, ARID4A, PHKB, CASP2, MAP3K7, TSSK3, PSMG4, ZNF451, NUP214, USP6NL, LINC00630, AP3S2, MARCHF6, RAP1A, CENPE, ADNP, ETNK1, EXOC2,
STAG3L4, GTPBP10, CREBBP, KMT2C, TLCD4-RWDD3, ZRANB1, PVT1, PPIG, MRPS6, UBA3, PSME4, GOSR1, GNPAT, USP48, GNGT1, VPS26C, GIPC2, TEX261, NUP54, PDCD10, ADK, MARK2, TRA2B, ERI1, GPR107,
SLC9D1, HIRA, PRR4, PPP2R5E, SPOPL-DT, SPIN4, ANAPC4, ST3GAL2, ARID1B, HNRNPR, ENO1, PUM2, ZNF280C, MAP4K3, WAC, TNRC6C, UBE2F, VPS37A, SLC25A17, NEK7, ARHGAP19-SLIT1, USF2, PCCA, GLB1, AVL9,
CHD3, HBP1, USP10, SKP1, UBAP2, CREB3L2, HDLBP, AFDN, CELF1, WDR27, SCML2, ZZZ3, PRR15-DT, UBE2E3, TASP1, RBPJ, SKI, ZNF496, PANK2, EIF2S3, BCAN-AS2, RB1CC1, CAPZA2, PTPRA, EXO1,
DMXL2, SCFD2, QKI, JPX, VKORC1L1, KLHL18, SMG7, RABGAP1L, CLASP2, ANKRD12, ADNP2, LINC03009, WARS1, SMARCA4, LARS1, RBM33, AKNAD1, RASA2, OSBPL9, PIAS1, ZFP91, RINT1, ZMIZ1, ARAP1, GPSM2,
PLCL1, MTG1, JMJD1C, AZIN1, QSER1, TARBP1, CTB-1I21.1, CUL5, CKAP2, RNF114, EIF5A, GRIPAP1, B3GNT5, RC3H2, BRD7, ANKIB1, COPG2, ZKSCAN8, LINC00534, KCTD3, KIF13A, ELF2, SLC25A13, MBD2, CRYZ,
SAR1A, PPP1R12C, ESYT2, RPS6KC1, EIF4H, MAGEC1, RTN3, SPCS2, PHF2P2, EEF1AKMT3, HSF2, PGBD1, FARS2, ARHGAP11B, RBM14, UNC50, ARID1A, BCAT1, SLC30A7, MIER1, CEP350, PCM1, ATP6V0A1, UBA6, WASL,
NUP153, ASNSP1, PRDX6, ZNF706, PHF14, TAF4B, OR8F1P, POLE3, FAM168B, CCDC97, TMEM14B, ARHGEF1, SETD5, STAM, VPS54, N4BP2L2-IT2, PFKFB4, GMCL1, ATG4C, CREG1, TMPPE, LUC7L2, PDLIM7, HIBCH, DENND1B,
CAPZB, MSL3, RANBP9, ATP9B, MADD, BTAF1, RCC2, UBP1, KIDINS220, ELAVL1, USP25, GYPC, GARS1, KSR1, MARCHF3, AP2B1, TNPO3, BPHL, TMLHE, CARD18, COX11, EIF4G1, SCD, SPECC1, SELENOI,
LINC01278, LRBA, MCCC2, SMARCC1, MEMO1, TAOK2, NECTIN2, KRIT1, ZNF621, LENG8, ATP11C, FAM178B, TMEM263, SNX14, PTK2, AGPAT5, ARPIN-AP3S2, MKLN1, B3GALT1-AS1, AFF4, RGS5, NDUFA9, TICRR, CHD1L, FAM193A,
ZNF780B, FTX, ASPM, TBL1XR1, BRAF, NAA15, ZBTB35, PHF20, USB1, CNOT4, CAPRIN1, ST7-OT4, NAA38, LINC00115, PLOD1, RNPEP, MBNL2, VPS13D, HABP4, CDC42SE2, IARS1, MICA, PRRC1, LEMD3, PIP4P2,
RARS2, ZCCHC7, RBM6, SOS1, HBS1L, DTNBP1, RHOBTB3, TTC19, PAN3, TENT4A, AGAP1, SLC38A4-AS1, CMPK1, CLCC1, AGO3, NCOA1, GRAP2, MGC4859, LIN9, SENP1, STK24, SSBP3, UBE2Q2P1, PSAP, NAA35,
ZNF644, SSBP1, ZNF518A, DNAJC6, U2AF2, TRMT11, PITX1-AS1, GIGYF2, MYO1D, MIR29B2CHG, TTL, CLASP1, ARHGAP17, SPTB, TRPC4AP, TRAPPC2, FAM229A, SPOP, ARL13B, MAP3K4, NSD2, PRELID2, CPED1, VAMP2, ARMH4,
CD46, DNAJC25, WDSUB1, PSMC2, UBE2L3, DIAPH1, FCHSD2, CDC42, FLVCR1, XRN1, PGK1, PPP4R1, FNTA, MTSS2, FBXL13, NFAT5, PIK3R2, PJA2, FMC1-LUC7L2, TUBB, EPIC1, SLC25A37, NGLY1, HACE1, SLC38A1,
SFSWAP, MBNL1, UBE2Q2, NDUFA5, TRPM4, HDDC2, TRAK1, RRAS2, LRP12, CUX1, STXBP2, ATXN2, DCAF8, GALNT11, DBNL, SEC31A, SNX9, LMAN1, FNIP1, ANAPC2, ZSCAN5A, USP3, RCOR1, MPP1, SLC30A6,
ZDHHC14, UBR4, LINC00852, MIR4713HG, SUPT3H, E2F3, AKAP9, GPBP1, ZNF714, ANO10, CRKL, TTC13, RCSD1, LINC01029, DMTF1, NXF1, SRCAP, TRIT1, FUBP3, RSF1, ZFR, TMEM39A, DENND1A, SPC25, LEPR,
DENND5A, TLK2, ANK1, ZC3H14, INTS8, EP400, UBR2, RAB6A, PSMB2, LGR4, EPB41, AKAP8L, PSMA3-AS1, CARD11, DAD1, TJP1, USP36, SASS6, B4GALT1, TRIM24, KRR1, KDM6A, ELAPOR2, ARFGAP2, XRRA1,
CHST11, HERC2P3, SLC39A10, USP34, PI4KA, COP1, PICALM, CYP51A1, RELN, ADAM9, WIPF3, ZNF385D-AS1, RBM4, TAS2R4, CEP83, CDYL, NET1, LYPLA1, LIMS1, CDK6, GABBR1, RPAP3, ARIH2, BLZF1, TRIM58,
ABHD17A, SLC38A6, JADE1, SLC2A3P1, OGFOD1, DECR2, DAZAP1, AIG1, POC5, ZNF767P, CCNT2, CCDC136, LSS, WDR33, FAM135A, LRIF1, FCHO2, KAT6A, TMOD1, FAF2, TLCD4, MARK3, GDI2, EEIG2, NDUFAF2,
OR2W6P, SS18L1, ALDH1A2, ALG13, ZFP91-CNTF, EVI5, CCDC144NL-AS1, PPIL2, DCAF6, RNF24, EXOC4, ZNF609, OR51K1P, CCSAP, KPNA1, MED13, GABRG3, GLS, ATG7, STEAP1B, ATF7IP2, N4BP2L2, UCHL5, ZWILCH, SRBD1,
TTC28, PDAP1, MARCHF7, NDEL1, RLF, BAZ2A, GLMN, KIF5B, OR51A10P, AMBRA1, LINC01399, KMT2A, ARHGAP21, PGM3, FAM120A, SH3GL3, MACROD1, TMEM165, CAMSAP1, PPT2-EGFL8, RALGAPB, ZNF26, ELL2, ZRANB2, FHIT,
ATP6V1B2, ATG5, BCR, TTC17, CYBRD1, ELOVL6, ACACA, ING3, ZNF761, DDHD1, ZNF445, XPOT, PACRGL, ZFPM2, AHCYL2, TCP1, SERF2, FAM120C, LINC01905, ZNF24, ZNF577, MLLT10, TPD52L1, PANK3, ANKRD11,
KEL, RICTOR, TBC1D5, NASP, SH3GL1, SPAG9, SKA1, MARF1, ZNF721, FBXO34, PTTG1IP, ORC4, NEMP1, FOXN2, CEP152, POM121, ZNF586, IPO11, AUH, COG5, TMEM131, GPCPD1, YIPF6, OTUD5, H2AC6,
CISD2, TAB2, HELLS, R3HCC1L, DLD, IST1, TEC, FBXW11, LINC02506, ATP1B3, AHDC1, RPRD1B, NOAZFP, PPP1R12B, SMCHD1, CEP120, GLRX3, AMDHD2, DLEU1, HAPSTR1, DNM2

RNA-binding protein and cell line: MATR3 K562
